Organism: Mus musculus
Source: Gene Ontology annotations
Aspect: molecular function
Evidence codes: IEA electronic annotation; ISO sequence orthology; ISS sequence or structural similarity

Genes annotated directly (1):
- Aldh7a1: enables, IEA; ISS; ISO

GO term: betaine-aldehyde dehydrogenase (NAD+) activity
Catalysis of the reaction: betaine aldehyde + NAD+ + H2O = betaine + NADH + H+.
Identifier: GO:0008802
Parent terms: is a aldehyde dehydrogenase (NAD+) activity
